Organism: Escherichia coli K-12
Source: Gene Ontology annotations
Aspect: molecular function
Evidence codes: EXP inferred from experiment; IDA direct assay; IEA electronic annotation

Genes annotated directly (4):
- nuoI: contributes to, IDA PMID:10587449 | enables, IEA
- yieF (quinone reductase): enables, EXP PMID:14766567; IEA
- wrbA (NAD(P)H:quinone oxidoreductase): enables, EXP PMID:16672604; IEA
- ndh: enables, EXP PMID:10664466; EXP PMID:2679883; EXP PMID:6362717; EXP PMID:6784762; 3 more

Genes annotated directly: enables, IEA (8):
nuoK, qorB, nuoC, nuoB, kefF, nuoN, nuoA, kefG

GO term: NADH dehydrogenase (quinone) (non-electrogenic) activity
Catalysis of the reaction: NADH + H+ + a quinone = NAD+ + a quinol.
Identifier: GO:0050136
Parent terms: is a NADH dehydrogenase activity; is a NAD(P)H dehydrogenase (quinone) activity
Child terms with annotated genes: NADH dehydrogenase (ubiquinone) (non-electrogenic) activity (1)
